# PMC8209618-CAM4-10-3839-s001.docx-3-TCF3 TCF3

Organism: Homo sapiens
Source: Enrichr library Rummagene transcription factors
Set type: gene sets mined from supplementary tables of open-access papers
Resource: https://rummagene.com/

Genes (24):
- TNFRSF14 (TNF receptor superfamily member 14)
- TPR (translocated promoter region, nuclear basket protein)
- TCF7L2 (transcription factor 7 like 2)
- TFE3 (transcription factor binding to IGHM enhancer 3)
- THBS1 (thrombospondin 1)
- TLR4 (toll like receptor 4)
- TRIM33 (tripartite motif containing 33)
- TRIP11 (thyroid hormone receptor interactor 11)
- TLX1 (T cell leukemia homeobox 1)
- TIMP3 (TIMP metallopeptidase inhibitor 3)
- TET2 (tet methylcytosine dioxygenase 2)
- TRIM24 (tripartite motif containing 24)
- TNFAIP3 (TNF alpha induced protein 3)
- TGM7 (transglutaminase 7)
- TCL1A (TCL1 family AKT coactivator A)
- TCF7L1 (transcription factor 7 like 1)
- TGFBR2 (transforming growth factor beta receptor 2)
- TNK2 (tyrosine kinase non receptor 2)
- TRRAP (transformation/transcription domain associated protein)
- TET1 (tet methylcytosine dioxygenase 1)
- TSC1 (TSC complex subunit 1)
- TP53 (tumor protein p53)
- TOP1 (DNA topoisomerase I)
- TSC2 (TSC complex subunit 2)

Study: PMC8209618
